Organism: Homo sapiens
Source: Harmonizome dataset TargetScan Predicted Conserved microRNA Targets
Set type: microRNA
Association: target gene-microRNA associations predicted using conserved miRNA seed sequences
Measurement: association by computational motif search

Genes (335):
MAGEL2, ZNF599, MSR1, DNAJC3, ZNF470, LIFR, CXorf38, RNF152, STMN3, ARHGAP28, MCM8, BMAL1, TNPO3, PA2G4, C6orf136, ARL6, TULP3, MOSPD1, TAF12, MARCKS, MSI2, PTGIR, NDFIP1, CSRNP2, DLG3,
MRPS26, ANO6, PLCXD3, BEST3, SLC25A25, SP7, AP3M1, ELK1, TMEM185A, RTL9, HOXB9, ALS2, UBE2R2, AIF1, SPTLC2, CRTC3, RTN4RL1, PDE4DIP, LRP6, PSMD5, AIDA, ARHGEF26, VPS37A, ATP8A1, IRAG1,
NOVA1, CD300A, GRHL2, EBF4, SLC27A4, BBC3, CUL3, CSMD1, PCYOX1, SYTL1, NGFR, DCAF5, CDK12, DNAJB1, PPT2, SPINK5, PPP3R1, MDGA1, EIF4B, ARHGEF1, GGNBP2, MAPRE2, AKAP13, TRMT5, CDH24,
ATOH8, RARG, NFYA, ZNF770, POU3F1, TBC1D22A, ZEB1, EMP1, APH1A, FAM222B, SEPTIN3, CBX5, LHX6, SOST, XRN1, ATRN, KIAA0825, PUS10, CREBZF, TTYH3, ETV6, IPO9, THBS1, MATR3, FNDC5,
CLSTN2, DHDDS, GID8, ANKRD52, KITLG, PRDM16, CCDC142, SVIL, EPHA3, HMGA1, ATP1A3, ABHD17B, RAB22A, COL5A3, ARHGAP26, POLH, ERCC6L2, GALNT16, ASH1L, CCN2, PDIA6, AMMECR1, WDTC1, ACVR2B, INSYN2A,
ATP10A, FAR1, POU2F2, BBS9, ABL2, TNP1, KCNK10, IGFBP5, TPM3, MRTFB, OSBP2, CEP350, VAMP7, GALNT17, NSD2, CDAN1, SECISBP2L, ATP11C, CTNS, C2orf68, ATP6V1A, TENM1, ASAP3, SLC2A1, AKAP6,
ANKLE1, SCGB1A1, CD300LG, LMO4, GLI3, OSER1, CACNA1A, SOX6, CTNND1, DIP2B, KIF3B, MBOAT2, GSR, NPR3, CCNT2, TET1, ABHD2, ELMO1, SLU7, NECAP1, COX18, FOSL2, TARDBP, ATG2B, VAPB,
FBXO46, SYT6, ELN, MOGS, GNS, PGK1, CRELD1, CPEB2, NLGN2, SLC25A15, PDGFRA, TPM4, MAPK7, FUT9, RBM4, MELTF, NEURL1B, MIPOL1, RBM14-RBM4, ITGA6, NUDT4, PPP2R3A, RBM24, CACHD1, GIGYF2,
CILK1, SCN2B, EPB41, RBBP4, TRPS1, CCDC6, TSC22D3, PRPF19, PTEN, KIAA1755, ZSCAN22, ARID3B, HABP2, TTPA, EFS, OTUD4, SLC5A12, CASK, SEC14L5, SHANK3, ACVR1B, KCMF1, NFATC1, MYO6, KCND1,
IGF2BP1, MTPN, FAM91A1, AHDC1, KRAS, STAC, SMO, ERBB3, NLRP1, CDR2L, USP45, CACNA1E, SEZ6L, TET3, AWAT2, FIGNL2, TRAPPC8, CEBPG, SACK1F, THRB, RIMS4, TMEM121, RTN4R, AFF1, ENPP1,
BRD2, TRPC5, LOXL4, ADD2, PTPN14, TSKU, KLC2, GFOD2, NCAN, HSPB7, MYBL2, CEP63, NCKAP5L, KMT2D, PATJ, CADM4, PTGS2, ZBTB44, NUAK2, MAF, TOR1AIP2, SOX12, SLC28A3, ANKRD12, FAF2,
SLC35A4, SELENOI, RPS6KL1, TUB, RBM14, UPF1, PRKCE, MAPK1, CNNM1, GCNT1, ITGB8, SHANK2, BTRC, SLITRK4, TMEM178B, ZNF445, CDH5, PPM1E, TNFRSF1B, LIMK1, PRR14L, PPARGC1B, CELF3, MPP2, ELK4,
MPPED1, MSL1, SLC16A2, HIPK2, SGCD, USP46, CPD, DGKB, VSIR, HCN4, TANC2, LRRC8B, RIMBP2, QKI, LSAMP, TMEM184B, PLXNA4, BCL2, ATF7, LARP1, ZNF704, SLC30A8, IGF1R, TNRC6C, ST8SIA4,
AMER1, C1orf115, FBXL20, EEF2K, VASH1, TSPAN14, SH3PXD2A, SESTD1, RAB3B, VPS53

Gene set: hsa-miR-1273f
Link: http://www.targetscan.org/cgi-bin/targetscan/vert_70/targetscan.cgi?mirg=hsa-miR-1273f
